Organism: Homo sapiens
Source: Harmonizome dataset HMDB Metabolites of Enzymes
Set type: metabolite
Association: protein-metabolite associations by manual literature curation
Measurement: association by literature curation

Genes (9):
NT5C, ENTPD1, NT5C3A, DTYMK, NT5C1B, ENTPD3, NT5M, ENTPD8, NT5C1A

Set: Thymidine 3',5'-cyclic monophosphate
Link: http://www.hmdb.ca/metabolites/HMDB01570
